# familial medullary thyroid carcinoma

Organism: Drosophila melanogaster
Source: Alliance of Genome Resources disease annotations
Evidence codes: IEA electronic annotation

A thyroid gland medullary carcinoma that has material basis in a mutation in the RET gene on chromosome 10. Familial MTC can also be caused by mutations in the NTRK1 gene located on 1q21-q22.

Associated genes (1):
- Ret (Ret oncogene): implicated, CEA (P{GMR-Ret.MEN2A}unspecified) PMID:15867345; CEA (P{GMR-Ret.MEN2B}unspecified) PMID:15867345; CEA (P{GMR-Ret.WT}unspecified) PMID:15867345 | implicated via orthology, IEA based on RET (Hsa), Ret (Mmu)

Identifier: DOID:0050547
Synonyms: familial medullary thyroid cancer; FMTC; MEN2A and FMTC; MTC; MTC1
Parent terms: is a multiple endocrine neoplasia type 2A; is a autosomal dominant disease; is a medullary thyroid carcinoma
